Organism: Mus musculus
Source: Mouse Genome Informatics, Mammalian Phenotype annotations of single-gene genotypes

Genes whose perturbation gives this phenotype (2):
- Flnb (filamin, beta): Flnb<tm1Vshn>/Flnb<tm1Vshn> PMID:17510210
- cby (chubby): cby/cby PMID:3571949

Phenotype: decreased distal limb length
the distal portion of the limbs are dispropotionately shortened
Identifier: MP:0014289
Synonyms: reduced distal imb length; short distal limb
Parent terms: is a short limbs
